Organism: Danio rerio
Source: Gene Ontology annotations
Aspect: biological process
Evidence codes: IBA biological aspect of ancestor; IGI genetic interaction

Genes annotated directly (3):
- otofa (otoferlin a): involved in, IBA
- git1 (GIT ArfGAP 1): involved in, IBA
- otofb (otoferlin b): acts upstream of or within, IGI with ZFIN:ZDB-MRPHLNO-150508-4, ZFIN:ZDB-MRPHLNO-150508-5 PMID:31582816

Further genes annotated to more specific terms (17):
- bloc1s6 (biogenesis of lysosomal organelles complex 1 subunit 6)
- dnajc6 (DnaJ heat shock protein family (Hsp40) member C6)
- dnm1b (dynamin 1b)
- fcho2 (FCH and mu domain containing endocytic adaptor 2)
- itsn1 (intersectin 1 (SH3 domain protein))
- itsn2a (intersectin 2a)
- mxa (myxovirus (influenza) resistance A)
- mxb (myxovirus (influenza) resistance B)
- mxc (myxovirus (influenza virus) resistance C)
- mxd (myxovirus (influenza virus) resistance D)
- mxe (myxovirus (influenza virus) resistance E)
- mxf (myxovirus (influenza virus) resistance F)
- mxg (myxovirus (influenza virus) resistance G)
- nlgn3a (neuroligin 3a)
- nlgn3b (neuroligin 3b)
- sncgb (synuclein, gamma b (breast cancer-specific protein 1))
- synj1 (synaptojanin 1)

GO term: synaptic vesicle recycling
The trafficking of synaptic vesicles from the pre-synaptic membrane so the vesicle can dock and prime for another round of exocytosis and neurotransmitter release. Recycling occurs after synaptic vesicle exocytosis, and is necessary to replenish presynaptic vesicle pools, sustain transmitter release and preserve the structural integrity of the presynaptic membrane. Recycling can occur following transient fusion with the presynaptic membrane (kiss and run), or via endocytosis of presynaptic membrane.
Identifier: GO:0036465
Parent terms: is a transport; is a establishment of localization in cell; part of synaptic vesicle cycle
Child terms with annotated genes: synaptic vesicle recycling via endosome (3); synaptic vesicle endocytosis (16)
